Disease: Li-Fraumeni syndrome 1
Species: Homo sapiens
Database: GenCC gene-disease validity submissions
Identifier: MONDO:0007903

Genes (1):
- TP53 (tumor protein p53): definitive (autosomal dominant, Ambry Genetics); strong (autosomal dominant, Genomics England PanelApp)
